# RNA cap binding

Organism: Saccharomyces cerevisiae S288C
Source: Gene Ontology annotations
Aspect: molecular function
Evidence codes: IBA biological aspect of ancestor; IDA direct assay; IEA electronic annotation

Binding to a 7-methylguanosine (m7G) group or derivative located at the 5' end of an RNA molecule.

Genes annotated directly (2):
- CBC2 (nuclear cap-binding protein subunit CBC2): enables, IDA PMID:8682299; IEA
- STO1 (Sto1p): enables, IEA; IBA

Complexes and other annotated entities (1):
- Nuclear cap-binding complex: enables, IDA PMID:8811086

Further genes annotated to more specific terms (3):
- DCS2 (5'-(N(7)-methyl 5'-triphosphoguanosine)-(mRNA) diphosphatase)
- DCS1 (5'-(N(7)-methyl 5'-triphosphoguanosine)-(mRNA) diphosphatase)
- CDC33 (translation initiation factor eIF4E)

Identifier: GO:0000339
Parent terms: is a RNA binding
Child terms with annotated genes: RNA 7-methylguanosine cap binding (4); mRNA cap binding (1)
